# bud morphology: abnormal (calcium dichloride)

Organism: Saccharomyces cerevisiae S288C
Source: Saccharomyces Genome Database phenotype annotations

Genes whose perturbation gives this phenotype (1):
- ZDS1 (Zds1p): null, classical genetics, calcium added to medium, highly polarized bud growth PMID:21712379

Parent terms: is a bud morphology: abnormal
